# Joubert syndrome with renal defect ORPHA:220497

Organism: Homo sapiens
Source: Enrichr library Orphanet Augmented 2021
Set type: genes associated with a disease
Resource: http://www.orphadata.org/

Genes (100):
AADAT, ABI2, AHI1, ANTXR1, ARL6, ARMC9, BMPR1A, CAP2, CC2D2A, CDON, CEP112, CFAP263, CHST3, CPLANE1, DCBLD2, DIXDC1, DNAL1, DOCK7, DPY19L4, DYNC2H1, DYNC2LI1, DZIP1, EML1, ENAH, EXTL2,
FAM161A, FAM229B, FAT1, FBXL2, FERMT2, FHOD3, GPR161, HACD3, HECTD2, HOMER1, HSPA4L, IFT22, IFT54, IFT56, IFT80, IFT81, IQCH, IQCK, KCTD1, KIAA1549, KIF3A, LARP6, LCA5, LRP6, LRRC49,
LRRIQ1, MAGI1, MAP1B, MATCAP2, MDH1B, MID1, MLF1, MNS1, MOK, MPDZ, MYH10, NCKAP1, NPHP1, NUCKS1, OSBPL6, OSCP1, PACRGL, PFN2, PIH1D2, PRKAA2, PTPN14, PTPRG, PYGO1, RAB40A, RASSF8,
RBFOX2, RCN2, RPGRIP1L, SAMD15, SIX4, SLC30A9, SPATA7, STXBP4, TANC1, TCTN2, TEAD1, TLCD5, TMEM231, TMEM237, TMEM67, TMTC3, TP53BP1, TTC8, TTLL7, TUSC3, USP46, ZC3H14, ZFHX4, ZNF214, ZNF462
